# larval midgut epithelium

Organism: Drosophila melanogaster
Source: Alliance of Genome Resources curated wild-type expression

Epithelial monolayer of endodermal origin, which lines the larval midgut and which is overlain by the peritrophic membrane.

Genes expressed here (2):
- BHD (Birt-Hogg-Dube): (larval stage, in situ reporter) PMID:23799055
- Mco1 (Multicopper oxidase 1): (wandering third instar larval stage, immunohistochemistry) PMID:22847425

Further genes annotated to more specific terms (126):
5-HT7, Acat2, Actbeta, Ae2, AhcyL1, alpha-Spec, amon, Apc2, ATP7, bab1, Bacc, Bcs1, bin3, blo, br, bw, Bx, CCHa1, CCHa2, CG10300, CG10479, CG11164, CG11367, CG11811, CG1273,
CG14253, CG15695, CG30015, CG31098, CG42673, CG4612, CG7900, CG8562, ChAT, comm, cora, COX5B, cpo, Cyp4aa1, Cyt-c-p, Ddc, Dh31, DnaJ-H, DopEcR, drl, drm, dve, E(spl)m2-BFM, E2f1, Eip75B,
elav, Fer1HCH, Fer2LCH, fng, for, hid, Hmbs, hng3, INPP5E, kay, Kaz, kst, lab, laza, LeuRS-m, Lis-1, Lkr, lncRNA:CR43650, Map60, Meltrin, Men-b, MESR3, mex1, Mip, mRpL24,
MtnD, MtnE, Mvl, Myd88, Myo61F, Nak, Nap1, Noa36, noc, NPF, odd, Orc5, Orct, Orp8, out, path, PCNA, pHCl-2, Ppn, ps, RapGAP1, Rbf, rdog, Rho1, RnrS,
ry, SF2, sgl, Sirt1, slbo, sn, spir, Sply, sprt, Spt-I, SREBP, Sulf1, Tab2, Tk, Tre1, trx, Tsp42Ed, TyrRII, Ubc6, Ugt37D1, unc-4, Usp12-46, Vav, vig, wde,
ZnT63C

Identifier: FBbt:00047151
Synonyms: embryonic/larval midgut epithelium
Parent terms: is a midgut epithelium; part of embryonic/larval midgut
Child terms with annotated genes: embryonic/larval proventriculus outer layer (2); larval enteroendocrine cell (46); larval midgut enterocyte (83)
